Organism: Rattus norvegicus
Source: Gene Ontology annotations
Aspect: molecular function
Evidence codes: IBA biological aspect of ancestor; IDA direct assay; IEA electronic annotation; IPI physical interaction; ISO sequence orthology

Genes annotated directly (18):
- Akt1 (AKT serine/threonine kinase 1): enables, IPI with Rasa1 PMID:14707121
- Arhgap35: enables, IPI with Rasa1 PMID:2005883
- Camk2a (calcium/calmodulin-dependent protein kinase II alpha): enables, IPI with Syngap1 PMID:12951199
- Fmnl2 (formin-like 2): enables, IEA
- Gnai1 (G protein subunit alpha i1): enables, IDA PMID:9108480
- Gnai3 (G protein subunit alpha i3): enables, IPI with Rgs12 PMID:11387333; IPI with Rgs14 PMID:11387333
- Gnao1 (G protein subunit alpha o1): enables, IPI with Rgs4 PMID:20530129
- Gnb5 (G protein subunit beta 5): enables, IPI with Rgs7 PMID:10840031
- Mex3b (mex-3 RNA binding family member B): enables, ISO
- Nkiras1 (NFKB inhibitor interacting Ras-like 1): enables, IBA; ISO
- Nkiras2 (NFKB inhibitor interacting Ras-like 2): enables, IBA; IEA; ISO
- Pin1 (peptidylprolyl cis/trans isomerase, NIMA-interacting 1): enables, ISO
- Plcd1 (phospholipase C, delta 1): enables, ISO
- Tubb3 (tubulin, beta 3 class III): enables, IPI with Rgs2 PMID:16820281
- Tubb4a (tubulin, beta 4A class IVa): enables, IPI with Rgs2 PMID:16820281
- Tubb4b (tubulin, beta 4B class IVb): enables, IPI with Rgs2 PMID:16820281
- Tubb5 (tubulin, beta 5 class I): enables, IPI with Rgs2 PMID:16820281
- Tubb6 (tubulin, beta 6 class V): enables, IPI with Rgs2 PMID:16820281

Genes annotated directly: enables, IEA; ISO (6):
Cdh1, Fmnl1, Fmnl3, Gapvd1, Plxnb1, Rgs14

GO term: GTPase activating protein binding
Binding to a GTPase activating protein.
Identifier: GO:0032794
Synonyms: GAP binding
Parent terms: is a protein binding
